Organism: Homo sapiens
Source: miEAA, miRPathDB GO Biological process mature

microRNAs (1):
hsa-miR-155-5p

microRNA set: negative regulation of melanin biosynthetic process
